Organism: Homo sapiens
Source: TargetScan Human 7.2
Method: predicted from conserved seed matches in 3' UTRs; 8mer sites are usually the strongest, then 7mer-m8 and 7mer-A1

Predicted targets whose best site is 7mer-a1 (41):
SEPTIN7 BAHD1 TNFRSF11A CXXC4 BICRAL ZNF423 GRIN2A PSMD1 FOXD3 DLX2 PTCHD1 NKAPD1 HMGB1 HDLBP CSMD3 ANKFY1 ZNF521 DRC5 PPARGC1B SLC35D1 PLXNA1 KDM7A ZNF207 TPT1 AQP2
HTT CLK4 PRDM6 ACOX1 PRKCA CELF2 CSNK2A1 METAP1 RELCH HLF LINC03033 NEUROG2 ACACB LRP8 RPS6KA3 SERBP1

Predicted targets whose best site is 7mer-m8 (225):
YBX1, ZFC3H1, RIMS1, MED13, ATP8B1, FRRS1L, NEBL, FNIP2, BCL10, SAP30, CLMN, SMPD3, EIF2B3, MYBBP1A, CALR, FZD4, DPY19L1, PPM1H, ZFP91, DCAF12, FBXO34, BBS12, KRT80, SDAD1, FBXO33,
RFFL, F11R, LRRC4C, BCL11B, GPR160, MORC3, TTLL7, SPATA2, NCOA1, RETREG2, GPRASP3, FAM241A, PDK3, CAMK1D, RC3H1, CLVS2, MAPRE1, LIN28B, PTP4A1, PARP8, RIOX2, LAMC1, YLPM1, SPRED3, PTPRT,
PHF14, ZEB1, TAF5L, TIPE1, MSL2, MAPRE2, XIAP, VANGL2, PRPF38B, PTEN, RERE, GINS2, KPNA1, MYLIP, CORO2A, SRR, AFP, CTH, BLOC1S5, ENSG00000267618, GRIN2B, PHAX, DTNA, HTR2C, SF3B3,
TMEM131, BPNT2, TNPO2, CAPN6, KDM3A, IDE, ZNF292, PNRC1, BCL9, MITF, TAOK1, NLK, WT1, GABRA1, POLR1C, SLC24A4, MEF2D, RGS7BP, MEX3A, CEBPG, EPHA5, SOX5, DCAF17, GXYLT2, PLAA,
L3MBTL4, MAL2, RARB, CAAP1, HRK, KDM6B, RAP2B, CUL3, EPC1, OLIG2, CDYL2, CHAF1B, LPP, MSL3, PCLAF, HS3ST3B1, RBMS2, NLGN1, ELAVL2, KLHL3, TTC4, CD93, KDM5A, RP2, SNX24,
TIMM44, GPBP1, IKZF4, MGA, APPL1, TGFBR2, HNRNPDL, BCAT1, CAPN5, TTC28, IL1RAPL1, RNF169, RPF2, RNF138, PAX9, IL36RN, SIKE1, SMAD7, TM9SF3, NAV3, MTARC1, BAZ2A, BOD1L2, FDFT1, TCERG1L,
ZFAND6, ARSB, RPAP2, TLR4, IQCH, PCNX1, AGO1, CSK, DUSP10, SV2B, LMOD2, STEAP3, SIPA1L3, PAK2, CDH2, ABCG8, NHS, TMTC1, KLF12, TBX18, PRKCE, AJUBA, CLYBL, RAB11A, MIMS1,
DCUN1D1, HSBP1, GFRA1, SLC31A1, ANKRD52, SEC22C, WIZ, STT3A, NPR3, TRPA1, MCC, CSNK1A1, TRIP4, SSX2IP, MREG, NAA15, SH3PXD2A, MMP16, ZNF638, LNPEP, FZD5, ATXN7L3, PDCD6IP, CDADC1, NIPBL,
GPCPD1, CBL, ARID1A, GPBP1L1, CYFIP1, EVX2, KLHL6, SHOC2, ZNF24, SURF2, ZC3H4, CUL4A, CADM1, OLIG3, NACC1, FRK, DIO2, DST, BMPR1A, TEAD1, PRDM16, PNMA2, ITCH, TMEM135, NIPSNAP3B

Predicted targets whose best site is 8mer (106):
AKT1S1, AL354861.3, AMD1, AP5M1, ARHGAP26, ARL3, ATL3, BEX3, BMP10, BOD1L1, C5orf24, C8orf58, CADM2, CARMIL2, CCDC43, CCNL1, CD6, CDC26, CDK14, CDK8, CGGBP1, CHMP1B, CHRFAM7A, CHRNA7, CLDN12,
COL9A1, CPEB4, CUX2, DCLK3, DEPDC1, DKFZP779J2370, ERC1, ETF1, FAM204A, FBXL13, FBXO47, GATAD2B, GEMIN6, GOLGA7B, GPR141, HLTF, HNF4G, HOOK1, ITPR2, JAK2, KIF21B, LMBRD2, MAGI2, MANEA, MARCKS,
MEMO1, MICAL2, MLLT3, MSH6, N4BP2, NAA50, NABP1, NEO1, NHLH2, NNT, NR5A2, NSUN6, NTNG1, PARD3B, PEX13, PIP4P2, PROKR2, PRPF40A, PURB, PXMP4, RANBP10, RER1, RSBN1, SELENOI, SLC16A7,
SLC30A4, SOCS5, SP4, STX6, TAL2, TCTN1, TMED8, TMEM106B, TMEM161B, TMEM255A, TMEM91, TNRC6C, TRAPPC14, TTC9, UACA, UBE2D4, UBE2V2, UBR1, UPB1, USF3, VPS35, WDR31, XKR4, ZBTB2, ZBTB7A,
ZFP69B, ZFR, ZFYVE28, ZNF234, ZNF652, ZNF843

microRNA family: miR-216a-5p
